Organism: Xenopus laevis
Source: Gene Ontology annotations
Aspect: biological process
Evidence codes: IEA electronic annotation

Genes annotated directly (3):
- bcap29.L (B cell receptor-associated protein 29 L homeolog): acts upstream of or within, IEA
- bcap29.S (B cell receptor-associated protein 29 S homeolog): acts upstream of or within, IEA
- bcap31.L (B cell receptor associated protein 31 L homeolog): acts upstream of or within, IEA

GO term: obsolete protein localization to endoplasmic reticulum exit site
OBSOLETE. A process in which a protein is transported to, or maintained in, a location at an endoplasmic reticulum exit site.
Identifier: GO:0070973
